Organism: Homo sapiens
Source: miEAA, GO Annotations indirect mature

microRNAs (1358):
hsa-miR-5684, hsa-let-7f-1-3p, hsa-miR-181a-2-3p, hsa-miR-6076, hsa-miR-580-3p, hsa-miR-7-1-3p, hsa-miR-3133, hsa-miR-599, hsa-miR-1972, hsa-miR-221-5p, hsa-miR-5682, hsa-miR-19b-3p, hsa-miR-4312, hsa-miR-6765-3p, hsa-miR-4635, hsa-miR-99b-5p, hsa-miR-4500, hsa-miR-4275, hsa-miR-3942-5p, hsa-miR-3612, hsa-miR-6876-3p, hsa-miR-6827-3p, hsa-miR-769-5p, hsa-miR-3714, hsa-miR-6780a-3p,
hsa-miR-4684-5p, hsa-miR-665, hsa-miR-7153-5p, hsa-miR-6728-3p, hsa-miR-608, hsa-miR-6747-3p, hsa-miR-3620-5p, hsa-miR-362-3p, hsa-miR-3945, hsa-miR-877-3p, hsa-miR-3117-5p, hsa-miR-4433a-3p, hsa-miR-519b-3p, hsa-miR-296-3p, hsa-miR-494-3p, hsa-miR-6895-3p, hsa-miR-4453, hsa-miR-514b-3p, hsa-miR-335-3p, hsa-miR-596, hsa-miR-8060, hsa-miR-3665, hsa-miR-550a-3-5p, hsa-miR-4673, hsa-miR-7848-3p,
hsa-miR-34a-3p, hsa-miR-6783-3p, hsa-miR-4675, hsa-miR-342-3p, hsa-miR-3646, hsa-miR-4328, hsa-miR-138-5p, hsa-miR-208a-3p, hsa-miR-532-3p, hsa-miR-4524a-5p, hsa-miR-7703, hsa-miR-383-5p, hsa-miR-1306-5p, hsa-miR-573, hsa-miR-597-5p, hsa-miR-6894-3p, hsa-miR-3606-3p, hsa-miR-329-3p, hsa-miR-6889-5p, hsa-miR-6735-5p, hsa-miR-7154-3p, hsa-miR-574-5p, hsa-miR-381-3p, hsa-miR-3909, hsa-miR-4465,
hsa-miR-20b-5p, hsa-miR-424-5p, hsa-miR-145-5p, hsa-miR-3616-5p, hsa-let-7b-3p, hsa-miR-505-3p, hsa-miR-508-5p, hsa-miR-4748, hsa-miR-520e-3p, hsa-miR-556-5p, hsa-miR-4801, hsa-miR-515-5p, hsa-miR-200b-5p, hsa-miR-4713-3p, hsa-miR-548ao-5p, hsa-miR-518e-5p, hsa-miR-4729, hsa-miR-7847-3p, hsa-miR-96-5p, hsa-miR-3140-3p, hsa-miR-887-5p, hsa-miR-4732-3p, hsa-miR-484, hsa-miR-6848-3p, hsa-miR-4735-5p,
hsa-miR-4656, hsa-miR-4775, hsa-miR-1307-3p, hsa-miR-4804-3p, hsa-let-7a-3p, hsa-miR-18a-5p, hsa-miR-3667-5p, hsa-miR-3615, hsa-miR-16-2-3p, hsa-miR-217-5p, hsa-miR-635, hsa-miR-24-1-5p, hsa-miR-4679, hsa-miR-507, hsa-miR-613, hsa-miR-6838-3p, hsa-miR-1261, hsa-miR-3144-5p, hsa-miR-516b-5p, hsa-miR-27b-5p, hsa-miR-98-3p, hsa-miR-4803, hsa-miR-302c-3p, hsa-miR-3677-3p, hsa-miR-5004-5p,
hsa-miR-186-5p, hsa-miR-488-3p, hsa-miR-3937, hsa-miR-548d-3p, hsa-miR-509-3-5p, hsa-miR-550b-2-5p, hsa-miR-19a-3p, hsa-miR-5194, hsa-miR-8068, hsa-miR-4696, hsa-miR-148b-3p, hsa-miR-1343-3p, hsa-miR-6818-5p, hsa-miR-4309, hsa-miR-6752-3p, hsa-miR-204-5p, hsa-miR-5579-5p, hsa-miR-4723-3p, hsa-miR-548ao-3p, hsa-miR-4746-3p, hsa-miR-4462, hsa-miR-3925-5p, hsa-miR-6777-5p, hsa-miR-384, hsa-miR-601,
hsa-miR-612, hsa-miR-6866-3p, hsa-miR-5787, hsa-miR-101-3p, hsa-miR-99a-5p, hsa-miR-6738-5p, hsa-miR-373-5p, hsa-miR-7106-5p, hsa-miR-501-3p, hsa-miR-3142, hsa-miR-518a-5p, hsa-miR-4678, hsa-miR-133a-5p, hsa-miR-1285-3p, hsa-miR-7973, hsa-miR-3122, hsa-miR-4706, hsa-miR-3609, hsa-miR-3118, hsa-miR-6881-3p, hsa-miR-107, hsa-miR-6857-5p, hsa-miR-193b-3p, hsa-miR-526b-5p, hsa-miR-4257,
hsa-miR-6778-5p, hsa-miR-196b-5p, hsa-miR-4265, hsa-miR-5694, hsa-miR-6792-3p, hsa-miR-7851-3p, hsa-miR-212-3p, hsa-miR-1273h-3p, hsa-miR-6165, hsa-miR-4473, hsa-miR-1587, hsa-miR-6837-5p, hsa-miR-4267, hsa-miR-5586-3p, hsa-miR-30b-3p, hsa-miR-302b-3p, hsa-miR-4255, hsa-miR-3680-3p, hsa-miR-548ac, hsa-miR-196a-3p, hsa-miR-135a-5p, hsa-miR-4795-5p, hsa-miR-4496, hsa-miR-548a-3p, hsa-miR-4279,
hsa-miR-6774-5p, hsa-let-7f-5p, hsa-miR-3689a-3p, hsa-miR-7113-3p, hsa-miR-6879-5p, hsa-miR-4802-3p, hsa-miR-6878-5p, hsa-miR-126-5p, hsa-miR-4733-3p, hsa-miR-95-5p, hsa-miR-8055, hsa-miR-4319, hsa-miR-410-3p, hsa-miR-6500-5p, hsa-miR-380-5p, hsa-miR-6865-3p, hsa-miR-106a-5p, hsa-miR-6884-3p, hsa-miR-873-3p, hsa-miR-450b-5p, hsa-miR-583, hsa-miR-6849-3p, hsa-miR-6812-3p, hsa-miR-615-3p, hsa-miR-4691-5p,
hsa-miR-26a-5p, hsa-miR-4784, hsa-miR-363-3p, hsa-miR-509-3p, hsa-miR-592, hsa-miR-4780, hsa-miR-1272, hsa-miR-4761-5p, hsa-miR-26b-5p, hsa-miR-429, hsa-miR-6807-5p, hsa-miR-4510, hsa-miR-519b-5p, hsa-miR-548h-3p, hsa-miR-4781-3p, hsa-miR-5580-3p, hsa-miR-595, hsa-miR-511-5p, hsa-miR-325, hsa-miR-1976, hsa-miR-411-3p, hsa-miR-3679-5p, hsa-miR-188-3p, hsa-miR-6777-3p, hsa-miR-5692a,
hsa-miR-6834-3p, hsa-miR-103a-2-5p, hsa-miR-4283, hsa-miR-342-5p, hsa-miR-490-5p, hsa-miR-548ah-3p, hsa-miR-7114-3p, hsa-miR-4282, hsa-miR-4514, hsa-miR-6715b-3p, hsa-miR-208b-3p, hsa-miR-1537-3p, hsa-miR-6856-5p, hsa-miR-23a-5p, hsa-miR-4747-5p, hsa-miR-6729-3p, hsa-miR-3658, hsa-miR-642a-5p, hsa-miR-548ae-3p, hsa-miR-5087, hsa-miR-6780a-5p, hsa-miR-8485, hsa-miR-4530, hsa-miR-1207-5p, hsa-miR-548c-3p,
hsa-miR-105-5p, hsa-miR-8085, hsa-miR-4483, hsa-miR-5584-3p, hsa-miR-4684-3p, hsa-let-7e-5p, hsa-miR-9500, hsa-miR-150-5p, hsa-miR-4295, hsa-miR-548ah-5p, hsa-miR-6853-5p, hsa-miR-31-5p, hsa-miR-199b-3p, hsa-miR-3913-3p, hsa-miR-660-5p, hsa-miR-4316, hsa-let-7g-5p, hsa-miR-1304-3p, hsa-miR-1323, hsa-miR-6803-5p, hsa-miR-3652, hsa-miR-195-5p, hsa-miR-5689, hsa-miR-197-3p, hsa-miR-4793-3p,
hsa-miR-10b-3p, hsa-miR-4490, hsa-miR-651-3p, hsa-miR-6864-3p, hsa-miR-301b-3p, hsa-miR-4286, hsa-miR-4648, hsa-miR-6820-3p, hsa-miR-4701-5p, hsa-miR-6509-5p, hsa-miR-4501, hsa-miR-502-3p, hsa-miR-331-3p, hsa-miR-1276, hsa-miR-6784-3p, hsa-miR-130a-3p, hsa-miR-2682-5p, hsa-miR-1231, hsa-miR-3129-5p, hsa-miR-6845-3p, hsa-miR-6516-5p, hsa-miR-6832-3p, hsa-miR-7974, hsa-miR-3617-3p, hsa-miR-1268b,
hsa-miR-10b-5p, hsa-miR-423-5p, hsa-miR-5197-3p, hsa-miR-7976, hsa-miR-367-3p, hsa-miR-4426, hsa-miR-514b-5p, hsa-miR-1915-3p, hsa-miR-1295b-5p, hsa-miR-6511b-5p, hsa-miR-7161-3p, hsa-miR-6831-5p, hsa-miR-6878-3p, hsa-miR-4463, hsa-miR-139-3p, hsa-miR-544a, hsa-miR-7110-3p, hsa-miR-4493, hsa-miR-3177-5p, hsa-miR-339-5p, hsa-miR-3691-3p, hsa-miR-5089-5p, hsa-miR-3180-5p, hsa-miR-4664-5p, hsa-miR-498-5p,
hsa-miR-491-5p, hsa-miR-4468, hsa-miR-1257, hsa-miR-345-3p, hsa-miR-5010-3p, hsa-miR-4472, hsa-miR-1255b-5p, hsa-miR-5680, hsa-miR-542-5p, hsa-miR-638, hsa-miR-6132, hsa-miR-486-3p, hsa-miR-4447, hsa-miR-627-3p, hsa-miR-6808-5p, hsa-miR-4520-2-3p, hsa-miR-5011-5p, hsa-miR-4299, hsa-miR-5002-5p, hsa-miR-523-5p, hsa-miR-29a-5p, hsa-miR-190a-3p, hsa-miR-216a-5p, hsa-miR-513c-3p, hsa-miR-3972,
hsa-miR-1294, hsa-miR-4732-5p, hsa-miR-3129-3p, hsa-miR-6811-3p, hsa-miR-505-5p, hsa-miR-1180-5p, hsa-miR-6822-5p, hsa-miR-1225-5p, hsa-miR-6851-5p, hsa-miR-6737-5p, hsa-miR-18a-3p, hsa-miR-4503, hsa-miR-23a-3p, hsa-miR-3165, hsa-miR-30d-3p, hsa-miR-3619-5p, hsa-miR-6831-3p, hsa-miR-1245a, hsa-miR-548x-3p, hsa-miR-548at-5p, hsa-miR-619-5p, hsa-miR-6824-3p, hsa-miR-6079, hsa-miR-548aw, hsa-miR-6501-3p,
hsa-miR-6809-3p, hsa-miR-224-5p, hsa-miR-96-3p, hsa-miR-324-5p, hsa-miR-5088-5p, hsa-miR-744-3p, hsa-miR-3143, hsa-miR-4713-5p, hsa-miR-129-5p, hsa-miR-8073, hsa-miR-5579-3p, hsa-miR-7113-5p, hsa-miR-4443, hsa-miR-6077, hsa-miR-4512, hsa-miR-7844-5p, hsa-miR-936, hsa-miR-6792-5p, hsa-miR-6758-3p, hsa-miR-548aq-3p, hsa-miR-652-3p, hsa-let-7a-5p, hsa-miR-4685-3p, hsa-miR-34b-5p, hsa-miR-6799-5p,
hsa-miR-6843-3p, hsa-miR-5696, hsa-miR-4726-3p, hsa-miR-124-3p, hsa-miR-4418, hsa-miR-4253, hsa-miR-6880-5p, hsa-miR-1260a, hsa-miR-4651, hsa-miR-4772-3p, hsa-miR-759, hsa-miR-27a-3p, hsa-miR-6854-5p, hsa-miR-4534, hsa-miR-21-5p, hsa-miR-504-3p, hsa-miR-3918, hsa-miR-4659b-5p, hsa-miR-3124-3p, hsa-miR-371a-3p, hsa-miR-1470, hsa-miR-6756-3p, hsa-miR-133b, hsa-miR-1911-3p, hsa-miR-454-3p,
hsa-miR-7843-3p, hsa-miR-1204, hsa-miR-1913, hsa-miR-6890-5p, hsa-miR-3148, hsa-miR-6794-3p, hsa-miR-1914-3p, hsa-miR-6812-5p, hsa-miR-548aj-3p, hsa-miR-7114-5p, hsa-miR-6130, hsa-miR-4749-3p, hsa-miR-4755-3p, hsa-miR-6788-5p, hsa-miR-6513-3p, hsa-miR-4769-5p, hsa-miR-151a-5p, hsa-miR-375-3p, hsa-miR-6858-5p, hsa-miR-188-5p, hsa-miR-6511a-3p, hsa-miR-567, hsa-miR-3155a, hsa-miR-373-3p, hsa-miR-4446-5p,
hsa-miR-5193, hsa-miR-5190, hsa-miR-134-3p, hsa-miR-3135b, hsa-miR-628-5p, hsa-miR-4704-3p, hsa-miR-5699-3p, hsa-miR-590-3p, hsa-miR-382-3p, hsa-miR-3164, hsa-miR-4638-5p, hsa-miR-4666a-3p, hsa-miR-4700-3p, hsa-miR-7704, hsa-miR-133a-3p, hsa-miR-3924, hsa-miR-181c-3p, hsa-miR-634, hsa-miR-215-3p, hsa-miR-6134, hsa-miR-6894-5p, hsa-miR-6730-5p, hsa-miR-15a-5p, hsa-miR-873-5p, hsa-miR-1292-3p,
hsa-miR-551b-5p, hsa-miR-3192-5p, hsa-miR-5692c, hsa-miR-766-3p, hsa-miR-593-3p, hsa-miR-3929, hsa-miR-6499-3p, hsa-miR-5681a, hsa-miR-4728-5p, hsa-miR-122b-5p, hsa-miR-6512-3p, hsa-miR-155-5p, hsa-miR-4789-3p, hsa-miR-1253, hsa-miR-2861, hsa-miR-493-3p, hsa-miR-378a-5p, hsa-miR-144-3p, hsa-miR-4523, hsa-miR-4662b, hsa-miR-130b-3p, hsa-miR-181d-5p, hsa-miR-6811-5p, hsa-miR-379-3p, hsa-miR-27a-5p,
hsa-miR-487b-5p, hsa-miR-182-3p, hsa-miR-3678-3p, hsa-miR-4536-5p, hsa-miR-6801-5p, hsa-miR-200c-3p, hsa-miR-4677-5p, hsa-miR-93-3p, hsa-miR-744-5p, hsa-miR-4423-5p, hsa-miR-518f-5p, hsa-miR-423-3p, hsa-miR-128-3p, hsa-miR-5583-3p, hsa-miR-4682, hsa-miR-6721-5p, hsa-miR-3156-3p, hsa-miR-1205, hsa-miR-5195-3p, hsa-miR-3689d, hsa-miR-550a-5p, hsa-miR-25-3p, hsa-miR-340-3p, hsa-miR-4476, hsa-miR-1207-3p,
hsa-miR-3117-3p, hsa-miR-5692b, hsa-miR-6510-5p, hsa-miR-6862-3p, hsa-miR-6736-5p, hsa-miR-4778-3p, hsa-miR-4770, hsa-let-7g-3p, hsa-miR-5739, hsa-miR-6748-5p, hsa-miR-30c-5p, hsa-miR-603, hsa-miR-4768-5p, hsa-miR-6755-3p, hsa-miR-3169, hsa-miR-5706, hsa-miR-8064, hsa-miR-3175, hsa-miR-6744-5p, hsa-miR-4695-5p, hsa-miR-708-5p, hsa-miR-548n, hsa-miR-93-5p, hsa-miR-6833-3p, hsa-miR-371b-5p,
hsa-miR-6733-3p, hsa-miR-520f-3p, hsa-miR-6514-5p, hsa-miR-4731-5p, hsa-miR-6857-3p, hsa-miR-1303, hsa-miR-513a-5p, hsa-miR-5587-5p, hsa-miR-5047, hsa-miR-4762-3p, hsa-miR-153-5p, hsa-miR-4524b-5p, hsa-miR-3978, hsa-miR-378a-3p, hsa-miR-4672, hsa-miR-1265, hsa-miR-6799-3p, hsa-miR-539-5p, hsa-miR-196a-5p, hsa-miR-4430, hsa-miR-598-3p, hsa-miR-519c-5p, hsa-miR-3150b-5p, hsa-miR-4437, hsa-miR-6890-3p,
hsa-miR-2114-5p, hsa-miR-30a-3p, hsa-miR-4647, hsa-miR-6759-5p, hsa-miR-5590-3p, hsa-miR-7845-5p, hsa-miR-944, hsa-miR-7110-5p, hsa-miR-6731-5p, hsa-miR-128-1-5p, hsa-miR-181c-5p, hsa-miR-6868-3p, hsa-miR-4314, hsa-miR-4687-5p, hsa-miR-126-3p, hsa-miR-4768-3p, hsa-miR-1268a, hsa-miR-302c-5p, hsa-miR-6770-5p, hsa-miR-4773, hsa-miR-510-3p, hsa-miR-520b-3p, hsa-miR-4786-5p, hsa-miR-106b-5p, hsa-miR-4277,
hsa-miR-22-5p, hsa-miR-762, hsa-miR-3682-3p, hsa-miR-29c-3p, hsa-miR-1915-5p, hsa-miR-542-3p, hsa-miR-6739-5p, hsa-miR-6748-3p, hsa-miR-6819-5p, hsa-miR-5192, hsa-miR-5004-3p, hsa-miR-1229-5p, hsa-miR-141-3p, hsa-miR-483-3p, hsa-miR-4654, hsa-miR-6769a-5p, hsa-miR-451a, hsa-miR-646, hsa-miR-4478, hsa-miR-7-5p, hsa-miR-181b-5p, hsa-miR-487a-5p, hsa-miR-6876-5p, hsa-miR-143-3p, hsa-miR-6893-5p,
hsa-miR-7843-5p, hsa-miR-6847-3p, hsa-miR-219a-5p, hsa-miR-6873-3p, hsa-miR-20a-3p, hsa-miR-4759, hsa-miR-1301-3p, hsa-miR-4301, hsa-miR-548e-3p, hsa-miR-149-3p, hsa-miR-642b-3p, hsa-miR-29b-3p, hsa-miR-142-3p, hsa-miR-206, hsa-miR-1228-3p, hsa-miR-4284, hsa-miR-1293, hsa-miR-6840-3p, hsa-miR-4698, hsa-miR-4742-3p, hsa-miR-3908, hsa-miR-5690, hsa-miR-203a-3p, hsa-miR-6758-5p, hsa-miR-409-5p,
hsa-miR-371a-5p, hsa-miR-761, hsa-miR-4644, hsa-miR-92a-3p, hsa-miR-4263, hsa-miR-6504-3p, hsa-miR-451b, hsa-miR-4506, hsa-miR-4766-5p, hsa-miR-7854-3p, hsa-miR-4739, hsa-miR-6810-5p, hsa-miR-1237-3p, hsa-miR-580-5p, hsa-miR-6764-3p, hsa-miR-4689, hsa-miR-6829-5p, hsa-miR-642a-3p, hsa-miR-548p, hsa-miR-7705, hsa-miR-765, hsa-miR-136-5p, hsa-miR-4436b-5p, hsa-miR-520g-3p, hsa-miR-221-3p,
hsa-miR-152-3p, hsa-miR-5582-5p, hsa-miR-24-2-5p, hsa-miR-519d-5p, hsa-miR-3650, hsa-miR-3713, hsa-miR-6773-3p, hsa-miR-526a-5p, hsa-miR-3659, hsa-miR-6089, hsa-miR-125a-5p, hsa-miR-4421, hsa-miR-6867-3p, hsa-miR-1252-3p, hsa-miR-6742-3p, hsa-miR-6769b-3p, hsa-miR-3187-5p, hsa-miR-6742-5p, hsa-miR-6771-5p, hsa-miR-1255b-2-3p, hsa-miR-6502-3p, hsa-miR-6735-3p, hsa-miR-4756-3p, hsa-miR-5092, hsa-miR-6842-3p,
hsa-miR-127-3p, hsa-miR-6768-5p, hsa-miR-4480, hsa-miR-6810-3p, hsa-miR-568, hsa-miR-3127-3p, hsa-miR-3927-3p, hsa-miR-6515-5p, hsa-miR-216b-3p, hsa-miR-22-3p, hsa-miR-185-3p, hsa-miR-4719, hsa-miR-100-5p, hsa-miR-298, hsa-miR-766-5p, hsa-miR-3913-5p, hsa-miR-629-3p, hsa-miR-7159-5p, hsa-miR-6797-3p, hsa-miR-4423-3p, hsa-miR-17-3p, hsa-miR-4325, hsa-miR-3666, hsa-miR-30c-1-3p, hsa-miR-6784-5p,
hsa-miR-503-5p, hsa-miR-589-5p, hsa-miR-3977, hsa-miR-4329, hsa-miR-888-5p, hsa-miR-6860, hsa-miR-33a-5p, hsa-miR-214-5p, hsa-miR-4293, hsa-miR-519a-3p, hsa-miR-659-3p, hsa-miR-656-3p, hsa-miR-4786-3p, hsa-miR-1233-3p, hsa-let-7i-5p, hsa-miR-8089, hsa-miR-628-3p, hsa-miR-3922-3p, hsa-miR-4517, hsa-miR-4799-5p, hsa-miR-3614-3p, hsa-miR-552-3p, hsa-miR-200b-3p, hsa-miR-6750-5p, hsa-miR-4322,
hsa-miR-1277-5p, hsa-miR-181a-5p, hsa-miR-3152-3p, hsa-miR-6842-5p, hsa-miR-6809-5p, hsa-miR-146a-5p, hsa-miR-6891-5p, hsa-miR-548j-3p, hsa-miR-28-3p, hsa-miR-520h, hsa-miR-4703-5p, hsa-miR-4632-3p, hsa-miR-5189-5p, hsa-miR-3682-5p, hsa-miR-4495, hsa-miR-605-3p, hsa-miR-106a-3p, hsa-miR-657, hsa-miR-664b-3p, hsa-miR-7853-5p, hsa-miR-299-5p, hsa-miR-1295b-3p, hsa-miR-4539, hsa-miR-34c-5p, hsa-miR-302d-5p,
hsa-miR-4710, hsa-miR-3158-5p, hsa-miR-3153, hsa-miR-103a-3p, hsa-miR-588, hsa-miR-615-5p, hsa-miR-23b-5p, hsa-miR-4660, hsa-miR-3163, hsa-miR-6844, hsa-miR-519d-3p, hsa-miR-4802-5p, hsa-miR-5196-5p, hsa-miR-6862-5p, hsa-miR-367-5p, hsa-miR-4757-5p, hsa-miR-4693-3p, hsa-miR-518d-5p, hsa-miR-940, hsa-miR-215-5p, hsa-miR-8083, hsa-miR-548ax, hsa-miR-1283, hsa-miR-8080, hsa-miR-6826-5p,
hsa-miR-497-5p, hsa-miR-4540, hsa-miR-199a-3p, hsa-miR-222-5p, hsa-miR-4663, hsa-miR-205-5p, hsa-miR-6741-3p, hsa-miR-512-3p, hsa-miR-92b-3p, hsa-miR-4441, hsa-miR-4477b, hsa-miR-4632-5p, hsa-miR-526b-3p, hsa-miR-3605-5p, hsa-miR-1284, hsa-miR-3176, hsa-miR-670-3p, hsa-miR-374b-5p, hsa-miR-16-5p, hsa-miR-3622b-5p, hsa-miR-4652-5p, hsa-miR-6793-3p, hsa-miR-654-3p, hsa-miR-8065, hsa-miR-345-5p,
hsa-miR-6874-5p, hsa-miR-1909-3p, hsa-miR-130b-5p, hsa-miR-4446-3p, hsa-miR-650, hsa-miR-141-5p, hsa-miR-3154, hsa-miR-4276, hsa-miR-5011-3p, hsa-miR-6501-5p, hsa-miR-6892-3p, hsa-miR-3664-5p, hsa-miR-877-5p, hsa-miR-548az-3p, hsa-miR-6511b-3p, hsa-miR-519c-3p, hsa-miR-7162-3p, hsa-miR-1299, hsa-miR-4537, hsa-miR-4722-3p, hsa-miR-4659a-5p, hsa-let-7b-5p, hsa-miR-4436b-3p, hsa-miR-7160-5p, hsa-miR-4324,
hsa-miR-6859-3p, hsa-miR-6126, hsa-miR-655-5p, hsa-miR-6088, hsa-miR-3611, hsa-miR-6785-5p, hsa-miR-3191-3p, hsa-miR-455-5p, hsa-miR-5589-5p, hsa-miR-4756-5p, hsa-miR-4497, hsa-miR-6852-3p, hsa-miR-4646-5p, hsa-miR-29a-3p, hsa-miR-7-2-3p, hsa-miR-6507-5p, hsa-miR-6873-5p, hsa-miR-3120-3p, hsa-miR-200a-3p, hsa-miR-6756-5p, hsa-miR-4649-3p, hsa-miR-8066, hsa-miR-5572, hsa-miR-2110, hsa-miR-3161,
hsa-miR-29c-5p, hsa-miR-6855-5p, hsa-miR-3936, hsa-miR-17-5p, hsa-miR-1827, hsa-miR-6852-5p, hsa-miR-186-3p, hsa-miR-15b-5p, hsa-miR-4685-5p, hsa-miR-450b-3p, hsa-miR-4458, hsa-miR-9-3p, hsa-miR-142-5p, hsa-miR-199a-5p, hsa-miR-4782-5p, hsa-miR-122-5p, hsa-miR-522-3p, hsa-miR-6808-3p, hsa-miR-520c-5p, hsa-miR-520a-5p, hsa-miR-578, hsa-miR-149-5p, hsa-miR-222-3p, hsa-miR-888-3p, hsa-miR-3941,
hsa-miR-1199-5p, hsa-miR-4643, hsa-miR-3189-3p, hsa-miR-1263, hsa-miR-769-3p, hsa-miR-6775-3p, hsa-miR-892c-5p, hsa-miR-6818-3p, hsa-miR-6815-3p, hsa-miR-493-5p, hsa-miR-4661-3p, hsa-miR-2392, hsa-miR-3126-5p, hsa-miR-485-5p, hsa-miR-331-5p, hsa-miR-6753-5p, hsa-miR-1248, hsa-miR-125b-5p, hsa-miR-1910-3p, hsa-miR-1255a, hsa-miR-1912-3p, hsa-miR-4747-3p, hsa-miR-6769b-5p, hsa-miR-202-3p, hsa-miR-605-5p,
hsa-miR-6786-5p, hsa-miR-218-5p, hsa-miR-183-5p, hsa-miR-4327, hsa-miR-3973, hsa-miR-3613-3p, hsa-miR-301a-3p, hsa-miR-433-3p, hsa-miR-200a-5p, hsa-miR-330-5p, hsa-miR-4791, hsa-miR-192-5p, hsa-miR-4650-5p, hsa-miR-152-5p, hsa-miR-326, hsa-miR-6512-5p, hsa-miR-4763-5p, hsa-miR-148a-3p, hsa-miR-527, hsa-miR-570-3p, hsa-miR-4290, hsa-miR-4287, hsa-miR-1298-3p, hsa-miR-574-3p, hsa-miR-6744-3p,
hsa-miR-5588-3p, hsa-miR-5001-5p, hsa-miR-187-5p, hsa-miR-3064-5p, hsa-miR-6751-5p, hsa-miR-3173-5p, hsa-miR-626, hsa-miR-4712-3p, hsa-miR-1202, hsa-miR-6128, hsa-miR-6835-5p, hsa-miR-6086, hsa-miR-1273c, hsa-miR-4639-3p, hsa-miR-1249-5p, hsa-miR-3141, hsa-miR-1224-3p, hsa-miR-3667-3p, hsa-miR-3616-3p, hsa-miR-3152-5p, hsa-miR-6855-3p, hsa-miR-3186-5p, hsa-miR-328-3p, hsa-miR-4466, hsa-miR-548z,
hsa-miR-6797-5p, hsa-miR-3116, hsa-miR-1238-3p, hsa-miR-525-5p, hsa-miR-6727-3p, hsa-miR-369-3p, hsa-miR-6836-5p, hsa-miR-8079, hsa-miR-6776-5p, hsa-miR-4302, hsa-miR-3198, hsa-let-7a-2-3p, hsa-miR-4439, hsa-miR-4687-3p, hsa-miR-4269, hsa-miR-6764-5p, hsa-miR-3649, hsa-miR-548l, hsa-miR-4273, hsa-miR-4649-5p, hsa-miR-541-3p, hsa-miR-4256, hsa-miR-4790-3p, hsa-miR-6752-5p, hsa-miR-6807-3p,
hsa-miR-6889-3p, hsa-miR-299-3p, hsa-miR-154-3p, hsa-miR-3201, hsa-miR-3170, hsa-miR-208a-5p, hsa-miR-223-5p, hsa-miR-6779-5p, hsa-miR-4538, hsa-miR-4452, hsa-miR-1226-3p, hsa-miR-4311, hsa-miR-124-5p, hsa-miR-8063, hsa-miR-10a-5p, hsa-miR-495-3p, hsa-miR-5002-3p, hsa-miR-6800-3p, hsa-miR-544b, hsa-miR-6780b-3p, hsa-miR-372-3p, hsa-miR-6129, hsa-miR-1245b-5p, hsa-miR-7156-5p, hsa-miR-6751-3p,
hsa-miR-204-3p, hsa-miR-3136-5p, hsa-miR-208b-5p, hsa-miR-4777-5p, hsa-miR-6133, hsa-miR-92a-2-5p, hsa-miR-491-3p, hsa-miR-4435, hsa-miR-185-5p, hsa-miR-3144-3p, hsa-miR-6821-5p, hsa-miR-211-5p, hsa-miR-134-5p, hsa-miR-4714-5p, hsa-miR-5584-5p, hsa-miR-513a-3p, hsa-miR-6869-5p, hsa-miR-6515-3p, hsa-miR-508-3p, hsa-miR-6508-5p, hsa-miR-374a-5p, hsa-let-7c-5p, hsa-miR-6772-5p, hsa-miR-520d-5p, hsa-miR-5582-3p,
hsa-miR-1250-3p, hsa-miR-548t-5p, hsa-miR-143-5p, hsa-miR-6739-3p, hsa-miR-214-3p, hsa-miR-514a-5p, hsa-miR-2467-3p, hsa-miR-3674, hsa-miR-4633-3p, hsa-miR-3923, hsa-miR-137-3p, hsa-miR-711, hsa-miR-922, hsa-miR-27b-3p, hsa-miR-3150b-3p, hsa-miR-4697-3p, hsa-miR-8087, hsa-miR-520g-5p, hsa-miR-489-3p, hsa-miR-3155b, hsa-miR-376a-5p, hsa-miR-4731-3p, hsa-miR-3672, hsa-miR-6884-5p, hsa-miR-760,
hsa-miR-377-5p, hsa-miR-524-5p, hsa-miR-5009-3p, hsa-miR-545-5p, hsa-miR-4763-3p, hsa-miR-4254, hsa-miR-6883-5p, hsa-miR-132-3p, hsa-miR-182-5p, hsa-miR-1273h-5p, hsa-miR-609, hsa-miR-548f-3p, hsa-miR-146b-5p, hsa-miR-95-3p, hsa-miR-4701-3p, hsa-miR-675-5p, hsa-miR-302b-5p, hsa-miR-450a-1-3p, hsa-miR-6879-3p, hsa-miR-548bb-3p, hsa-miR-4753-5p, hsa-miR-4492, hsa-miR-202-5p, hsa-miR-1287-3p, hsa-miR-4774-3p,
hsa-miR-5186, hsa-miR-6778-3p, hsa-miR-1251-5p, hsa-miR-1197, hsa-miR-216b-5p, hsa-miR-8076, hsa-miR-6814-5p, hsa-miR-7856-5p, hsa-miR-4645-5p, hsa-miR-3187-3p, hsa-miR-361-5p, hsa-miR-3194-5p, hsa-miR-6722-3p, hsa-miR-6817-3p, hsa-miR-4438, hsa-miR-338-5p, hsa-miR-98-5p, hsa-miR-4524a-3p, hsa-miR-3529-3p, hsa-miR-1227-3p, hsa-miR-4741, hsa-miR-2115-3p, hsa-miR-6074, hsa-miR-377-3p, hsa-miR-193a-3p,
hsa-miR-5687, hsa-miR-548az-5p, hsa-miR-183-3p, hsa-miR-1262, hsa-miR-6830-3p, hsa-miR-32-5p, hsa-miR-195-3p, hsa-miR-4505, hsa-miR-4513, hsa-miR-767-5p, hsa-miR-548ar-3p, hsa-miR-4735-3p, hsa-miR-616-5p, hsa-miR-6749-3p, hsa-miR-6768-3p, hsa-miR-3926, hsa-miR-4464, hsa-miR-6127, hsa-miR-6504-5p, hsa-miR-6509-3p, hsa-miR-6760-5p, hsa-miR-6754-5p, hsa-miR-2113, hsa-miR-340-5p, hsa-miR-6729-5p,
hsa-miR-4494, hsa-miR-3173-3p, hsa-miR-24-3p, hsa-miR-4671-3p, hsa-miR-3685, hsa-miR-939-3p, hsa-miR-5571-3p, hsa-miR-1-5p, hsa-miR-3680-5p, hsa-miR-4670-3p, hsa-miR-6715b-5p, hsa-miR-1291, hsa-miR-513c-5p, hsa-miR-2278, hsa-miR-511-3p, hsa-miR-6830-5p, hsa-miR-8062, hsa-miR-7111-3p, hsa-miR-504-5p, hsa-miR-7156-3p, hsa-let-7c-3p, hsa-miR-1-3p, hsa-miR-5591-3p, hsa-miR-676-5p, hsa-miR-383-3p,
hsa-miR-421, hsa-miR-380-3p, hsa-miR-4692, hsa-miR-548am-3p, hsa-miR-6875-5p, hsa-miR-30c-2-3p, hsa-miR-219a-1-3p, hsa-miR-6825-5p, hsa-miR-6720-5p, hsa-miR-499a-5p, hsa-miR-6871-3p, hsa-miR-506-3p, hsa-miR-8067, hsa-miR-571, hsa-miR-548s, hsa-miR-6131, hsa-miR-2681-5p, hsa-miR-661, hsa-miR-6882-5p, hsa-miR-6745, hsa-miR-503-3p, hsa-miR-363-5p, hsa-let-7d-5p, hsa-miR-7151-3p, hsa-miR-654-5p,
hsa-miR-4683, hsa-miR-514a-3p, hsa-miR-8082, hsa-miR-3126-3p, hsa-miR-6804-5p, hsa-miR-548av-3p, hsa-miR-3183, hsa-miR-6747-5p, hsa-miR-557, hsa-miR-6838-5p, hsa-miR-509-5p, hsa-miR-522-5p, hsa-miR-30e-3p, hsa-miR-3663-5p, hsa-miR-875-5p, hsa-miR-4722-5p, hsa-miR-1270, hsa-miR-18b-5p, hsa-miR-194-5p, hsa-miR-32-3p, hsa-miR-623, hsa-miR-6787-3p, hsa-miR-5006-3p, hsa-miR-500b-3p, hsa-miR-875-3p,
hsa-miR-210-5p, hsa-miR-4724-5p, hsa-miR-660-3p, hsa-miR-518c-5p, hsa-miR-1236-3p, hsa-miR-3620-3p, hsa-miR-6730-3p, hsa-miR-6796-5p, hsa-miR-487a-3p, hsa-miR-561-3p, hsa-miR-1185-5p, hsa-miR-670-5p, hsa-miR-324-3p, hsa-miR-589-3p, hsa-miR-6511a-5p, hsa-miR-4667-3p, hsa-miR-7977, hsa-miR-140-3p, hsa-miR-1260b, hsa-miR-6083, hsa-miR-4795-3p, hsa-miR-591, hsa-miR-7160-3p, hsa-miR-6801-3p, hsa-miR-6506-5p,
hsa-miR-1297, hsa-miR-455-3p, hsa-miR-885-3p, hsa-miR-1229-3p, hsa-miR-4751, hsa-miR-320a-3p, hsa-miR-23b-3p, hsa-miR-554, hsa-miR-6514-3p, hsa-miR-4424, hsa-miR-450a-2-3p, hsa-miR-3150a-5p, hsa-miR-6766-5p, hsa-miR-4489, hsa-miR-1224-5p, hsa-miR-548g-3p, hsa-miR-4451, hsa-miR-425-5p, hsa-miR-1233-5p, hsa-miR-3675-3p, hsa-miR-2116-3p, hsa-miR-5580-5p, hsa-miR-224-3p, hsa-miR-4306, hsa-miR-4498,
hsa-miR-495-5p, hsa-miR-6771-3p, hsa-miR-30a-5p, hsa-miR-3910, hsa-miR-3190-5p, hsa-miR-6867-5p, hsa-miR-3689c, hsa-miR-300, hsa-miR-297, hsa-miR-3140-5p, hsa-miR-6513-5p, hsa-miR-3191-5p, hsa-miR-620, hsa-miR-6832-5p, hsa-miR-499b-5p, hsa-miR-519a-5p, hsa-miR-376a-3p, hsa-miR-1321, hsa-miR-548an, hsa-miR-449b-3p, hsa-miR-4432, hsa-miR-6733-5p, hsa-miR-7158-5p, hsa-miR-4796-3p, hsa-miR-449c-5p,
hsa-miR-4252, hsa-miR-4753-3p, hsa-miR-6746-5p, hsa-miR-1184, hsa-miR-3151-5p, hsa-miR-579-3p, hsa-miR-20a-5p, hsa-miR-9-5p, hsa-miR-545-3p, hsa-miR-3689b-3p, hsa-miR-548v, hsa-miR-5688, hsa-miR-4270, hsa-miR-335-5p, hsa-miR-154-5p, hsa-miR-548o-3p, hsa-miR-31-3p, hsa-miR-5583-5p, hsa-miR-645, hsa-miR-501-5p, hsa-miR-5571-5p, hsa-miR-4296, hsa-miR-28-5p, hsa-miR-1271-3p, hsa-miR-3123,
hsa-miR-6866-5p, hsa-miR-34a-5p, hsa-miR-4755-5p, hsa-miR-372-5p, hsa-miR-3065-5p, hsa-miR-337-3p, hsa-miR-4469, hsa-miR-584-3p

microRNA set: early endosome membrane (GO:0031901)
